Organism: Mus musculus
Source: miEAA, miRTarBase mature

microRNAs (1):
- mmu-miR-125a-5p

microRNA set: Ptpn18
